Organism: Gallus gallus
Source: Gene Ontology annotations
Aspect: biological process
Evidence codes: IDA direct assay; IEA electronic annotation

Genes annotated directly (4):
- MYBPC3 (myosin binding protein C3): involved in, IDA PMID:2934553
- ANK2 (ankyrin 2): involved in, IEA
- STC1 (stanniocalcin 1): involved in, IEA
- PLN (phospholamban): involved in, IEA

Further genes annotated to more specific terms (15):
- HCN4 (hyperpolarization activated cyclic nucleotide gated potassium channel 4)
- DLG1 (discs large MAGUK scaffold protein 1)
- AKAP9 (A-kinase anchoring protein 9)
- CAV3 (caveolin 3)
- CACNA1C (calcium voltage-gated channel subunit alpha1 C)
- JUP (junction plakoglobin)
- A0A8V0YDX3
- FGF13 (fibroblast growth factor 13)
- DSP (desmoplakin)
- CAV1 (caveolin 1)
- GJA5 (gap junction protein alpha 5)
- RYR2 (ryanodine receptor 2)
- DSG2 (desmoglein 2)
- CTNNA3 (catenin alpha 3)
- PKP2 (plakophilin 2)

GO term: regulation of cardiac muscle cell contraction
Any process that modulates the frequency, rate or extent of cardiac muscle cell contraction.
Identifier: GO:0086004
Parent terms: is a regulation of cardiac muscle contraction; is a regulation of actin filament-based movement
Regulates: regulates cardiac muscle cell contraction
Child terms with annotated genes: regulation of cardiac muscle cell action potential involved in regulation of contraction (5); regulation of atrial cardiac muscle cell action potential (3); regulation of ventricular cardiac muscle cell action potential (9); positive regulation of cardiac muscle cell contraction (1)
